# inactive sex chromosome

Organism: Sus scrofa
Source: Gene Ontology annotations
Aspect: cellular component
Evidence codes: IEA electronic annotation

A sex chromosome that has been inactivated.

Genes annotated directly (1):
- LOC102165761 (heterogeneous nuclear ribonucleoprotein U): located in, IEA

Identifier: GO:0098577
Synonyms: inactivated sex chromosome
Parent terms: is a sex chromosome
